# overlap

Organism: Homo sapiens
Source: Harmonizome dataset GeneRIF Biological Term Annotations
Set type: biological term
Association: gene-biological term associations from literature-supported statements describing functions of genes
Measurement: association by literature curation

Genes (117):
- ABCA17P (ATP binding cassette subfamily A member 17, pseudogene)
- ABCB1 (ATP binding cassette subfamily B member 1)
- ABCC6 (ATP binding cassette subfamily C member 6)
- ACVR1B (activin A receptor type 1B)
- ADGRG1 (adhesion G protein-coupled receptor G1)
- ALK (ALK receptor tyrosine kinase)
- AMER1 (APC membrane recruitment protein 1)
- ANK3 (ankyrin 3)
- ATXN2 (ataxin 2)
- BMP4 (bone morphogenetic protein 4)
- BRAF (B-Raf proto-oncogene, serine/threonine kinase)
- BRCA2 (BRCA2 DNA repair associated)
- BSG (basigin (Ok blood group))
- C1D (C1D nuclear receptor corepressor)
- CD34 (CD34 molecule)
- CD46 (CD46 molecule)
- CD79B (CD79b molecule)
- CFHR1 (complement factor H related 1)
- CFHR3 (complement factor H related 3)
- CFTR (CF transmembrane conductance regulator)
- CHD7 (chromodomain helicase DNA binding protein 7)
- CHRM1 (cholinergic receptor muscarinic 1)
- CHRNB2 (cholinergic receptor nicotinic beta 2 subunit)
- COG8 (component of oligomeric golgi complex 8)
- COL1A1 (collagen type I alpha 1 chain)
- COL1A2 (collagen type I alpha 2 chain)
- CTNNB1 (catenin beta 1)
- CTSB (cathepsin B)
- CYP3A4 (cytochrome P450 family 3 subfamily A member 4)
- DBT (dihydrolipoamide branched chain transacylase E2)
- DNM2 (dynamin 2)
- DRD1 (dopamine receptor D1)
- DTNBP1 (dystrobrevin binding protein 1)
- EFTUD2 (elongation factor Tu GTP binding domain containing 2)
- EGFR (epidermal growth factor receptor)
- ELAVL1 (ELAV like RNA binding protein 1)
- EMSY (EMSY transcriptional repressor, BRCA2 interacting)
- EXOSC10 (exosome component 10)
- EXOSC9 (exosome component 9)
- F8 (coagulation factor VIII)
- FAAH (fatty acid amide hydrolase)
- FGF8 (fibroblast growth factor 8)
- FGFR1 (fibroblast growth factor receptor 1)
- FGFR2 (fibroblast growth factor receptor 2)
- FKBP5 (FKBP prolyl isomerase 5)
- FKTN (fukutin)
- FUS (FUS DNA/RNA binding protein)
- GABRR1 (gamma-aminobutyric acid type A receptor subunit rho1)
- GCG (glucagon)
- GGT1 (gamma-glutamyltransferase 1)
- GPR85 (G protein-coupled receptor 85)
- GSTT1 (glutathione S-transferase theta 1)
- HLA-DRB1 (major histocompatibility complex, class II, DR beta 1)
- HLA-DRB4 (major histocompatibility complex, class II, DR beta 4)
- HRH1 (histamine receptor H1)
- HRH2 (histamine receptor H2)
- HSD17B4 (hydroxysteroid 17-beta dehydrogenase 4)
- HTR1A (5-hydroxytryptamine receptor 1A)
- ICAM1 (intercellular adhesion molecule 1)
- IKBKB (inhibitor of nuclear factor kappa B kinase subunit beta)
- IL13 (interleukin 13)
- IL17A (interleukin 17A)
- IL32 (interleukin 32)
- IRS1 (insulin receptor substrate 1)
- JAK2 (Janus kinase 2)
- KRAS (KRas proto-oncogene, GTPase)
- LGALS1 (galectin 1)
- LGALS3 (galectin 3)
- LMNA (lamin A/C)
- LRP1 (LDL receptor related protein 1)
- MAP2K1 (mitogen-activated protein kinase kinase 1)
- MAP2K2 (mitogen-activated protein kinase kinase 2)
- MAPT (microtubule associated protein tau)
- MT-ND4 (mitochondrially encoded NADH dehydrogenase 4)
- MT-TK (mitochondrially encoded tRNA lysine)
- MT-TL1 (mitochondrially encoded tRNA leucine 1 (UUA/G))
- MYD88 (MYD88 innate immune signal transduction adaptor)
- MYOF (myoferlin)
- NFKB2 (nuclear factor kappa B subunit 2)
- NGFR (nerve growth factor receptor)
- NRG1 (neuregulin 1)
- PAK1 (p21 (RAC1) activated kinase 1)
- PALB2 (partner and localizer of BRCA2)
- PAX2 (paired box 2)
- PDF (peptide deformylase, mitochondrial)
- PDGFA (platelet derived growth factor subunit A)
- PHF6 (PHD finger protein 6)
- PRKCZ (protein kinase C zeta)
- PROKR2 (prokineticin receptor 2)
- PSTPIP1 (proline-serine-threonine phosphatase interacting protein 1)
- PYCARD (PYD and CARD domain containing)
- RP2 (RP2 activator of ARL3 GTPase)
- RUVBL1 (RuvB like AAA ATPase 1)
- RUVBL2 (RuvB like AAA ATPase 2)
- SCN5A (sodium voltage-gated channel alpha subunit 5)
- SETBP1 (SET binding protein 1)
- SGCZ (sarcoglycan zeta)
- SHOX (SHOX homeobox)
- SLAMF1 (signaling lymphocytic activation molecule family member 1)
- SLC6A3 (solute carrier family 6 member 3)
- SMARCB1 (SWI/SNF related BAF chromatin remodeling complex subunit B1)
- SOX10 (SRY-box transcription factor 10)
- STK24 (serine/threonine kinase 24)
- STX16 (syntaxin 16)
- TBCC (tubulin folding cofactor C)
- TLR9 (toll like receptor 9)
- TMEM231 (transmembrane protein 231)
- TNFRSF1A (TNF receptor superfamily member 1A)
- TNNI3K (TNNI3 interacting kinase)
- TPSAB1 (tryptase alpha/beta 1)
- TRPV4 (transient receptor potential cation channel subfamily V member 4)
- UGT1A (UDP glucuronosyltransferase family 1 member A complex locus)
- UGT2B17 (UDP glucuronosyltransferase family 2 member B17)
- VLDLR (very low density lipoprotein receptor)
- WDR35 (WD repeat domain 35)
- WT1 (WT1 transcription factor)
- XIAP (X-linked inhibitor of apoptosis)
